# mmu-miR-12204-5p

Organism: Mus musculus
Source: DIANA-TarBase v9

Targets supported by HITS-CLIP (5):
- Mlec (malectin)
- Mcm5 (minichromosome maintenance complex component 5)
- Tnpo1 (transportin 1)
- Miso1 (mitochondrial inner membrane subdomain organizer 1)
- Kpna3 (karyopherin subunit alpha 3)
